# X-linked immunodeficiency with magnesium defect, Epstein-Barr virus infection, and neoplasia

Organism: Mus musculus
Source: Alliance of Genome Resources disease annotations
Evidence codes: IEA electronic annotation

A T cell deficiency that is characterized by CD4 lymphopenia, severe chronic viral infections, and defective T-lymphocyte activation in males and has material basis in X-linked inheritance of mutations in the gene encoding magnesium transporter-1 (MAGT1).

Associated genes (1):
- Magt1 (magnesium transporter 1): implicated via orthology, IEA based on MAGT1 (Hsa)

Identifier: DOID:0080319
Synonyms: XMEN
Parent terms: is a lymphoproliferative syndrome; is a X-linked recessive disease; is a disease of cellular proliferation; is a Epstein-Barr virus infectious disease; is a autoimmune disease; is a lymphopenia; is a combined T cell and B cell immunodeficiency
